Set: oocyte development (GO:0048599)
Species: Caenorhabditis elegans
Database: WormEnrichr library Coexpression Predicted GO Biological Process 2018
Set type: genes predicted for the term from their co-expression with genes already linked to it

Genes (200):
aap-1, acly-2, algn-8, ama-1, ani-1, apc-1, apc-17, apr-1, arid-1, aspm-1, atl-1, atm-1, C01F1.6, C32D5.11, cand-1, cdk-12, cdk-2, ced-3, cept-2, cgh-1, chc-1, clh-5, clk-2, cmtr-1, cpg-1,
cul-2, cye-1, cyh-1, dagl-2, daz-1, ddl-2, dhhc-8, dna-2, dog-1, dpy-28, drp-1, eel-1, efa-6, egl-27, egl-45, elli-1, emb-5, F22G12.4, F25G6.9, F26F2.7, farl-11, fcho-1, gex-3, gfat-1, gfat-2,
gla-3, gld-1, gld-4, glo-2, glp-1, gpa-16, hcp-1, hcp-4, hda-1, hecd-1, him-1, him-6, hmp-2, hrde-1, hsp-1, hsp-90, hsr-9, icp-1, ifet-1, ima-2, imb-2, imb-3, ints-1, ints-2, isw-1,
K12D12.5, kin-4, klp-19, lat-1, lem-2, lem-3, let-363, let-711, let-765, lex-1, lin-13, lin-36, lin-41, lin-45, luc-7L3, M04F3.5, math-33, mcd-1, mdt-17, mel-28, met-2, mex-1, mlst-8, mrck-1, mre-11,
mrp-4, mrp-7, msh-6, mtm-3, mut-7, nfi-1, nhl-2, nmy-2, nos-1, nos-3, npp-10, npp-14, npp-21, npp-3, npp-6, npp-7, npp-8, npp-9, ntl-9, orc-1, par-3, par-4, parg-1, pcf-11, pfs-2,
phkb-1, pms-2, pold-1, pole-1, ppfr-4, prp-8, psme-4, puf-3, puf-8, pup-2, pygl-1, ran-2, rde-12, rga-3, rga-4, rgr-1, rict-1, rnp-8, rod-1, rpn-2, rrf-3, scc-1, scc-2, scc-3, sec-31,
sel-5, sep-1, sin-3, sinh-1, skn-1, smc-4, snf-6, snrp-200, spd-1, spr-5, spt-5, sqv-5, srgp-1, ssl-1, sumv-2, sup-17, sur-2, T16G12.6, taf-6.2, tbcd-1, tbck-1, thoc-1, tim-1, tlf-1, tlk-1,
top-2, top-3B, trr-1, uba-2, ulp-2, unc-34, unc-40, unc-71, vab-1, vbh-1, vps-11, vps-15, vps-50, wago-4, wee-1.3, wip-1, wnk-1, wrn-1, wve-1, xpd-1, xpf-1, xpo-1, Y57A10A.31, zyg-8, zyg-9
